Organism: Rattus norvegicus
Source: Alliance of Genome Resources disease annotations
Evidence codes: IEA electronic annotation

Associated genes (2):
- Stat1 (signal transducer and activator of transcription 1): implicated via orthology, IEA based on STAT1 (Hsa)
- Stat4 (signal transducer and activator of transcription 4): implicated via orthology, IEA based on STAT1 (Hsa)

Disease: immunodeficiency 31B
A primary immunodeficiency disease characterized by impaired cellular responses to interferons A, B, and G resulting increased susceptibility to mycobacteria, Salmonella, and viruses that has material basis in homozygous or compound heterozygous mutation in the STAT1 gene on chromosome 2q32.2.
Identifier: DOID:0111944
Synonyms: IMD31B; IMMUNODEFICIENCY 31B, MYCOBACTERIAL AND VIRAL INFECTIONS, AUTOSOMAL RECESSIVE; predisposition to severe viral infection due to STAT1 deficiency; STAT1 deficiency, autosomal recessive; susceptibility to viral and mycobacterial infections due to STAT1 deficiency
Parent terms: is a autosomal recessive disease; is a primary immunodeficiency disease; is a Mycobacterium Infections; is a viral infectious disease
